Cell type: Pre-haematopoietic stem cell, Bone marrow
Species: Mus musculus
Database: CellMarker 2.0
Papers: Tracing haematopoietic stem cell formation at single-cell resolution. Nature 2016 (PMID 27225119)
Tissue: Bone marrow
Condition: normal

Marker genes (7):
- CD201: experiment (PMID 27225119)
- Cd47 (CD47 antigen (Rh-related antigen, integrin-associated signal transducer)): experiment (PMID 27225119)
- Itga2b (integrin alpha 2b): reported as CD41; experiment (PMID 27225119)
- Kit (Kit proto-oncogene receptor tyrosine kinase): experiment (PMID 27225119)
- Ly76 (lymphocyte antigen 76): experiment (PMID 27225119)
- Pecam1 (platelet/endothelial cell adhesion molecule 1): experiment (PMID 27225119)
- Ptprc (protein tyrosine phosphatase receptor type C): experiment (PMID 27225119)
